GO term: actin filament-based process
Species: Sus scrofa
Database: Gene Ontology annotations
Description: Any cellular process that depends upon or alters the actin cytoskeleton, that part of the cytoskeleton comprising actin filaments and their associated proteins.
Identifier: GO:0030029
Parent terms: is a cellular process
Child terms with annotated genes: actin cytoskeleton organization (360); actin filament-based movement (40); actin filament severing (14)
Aspect: biological process
Further genes annotated only to more specific terms: 385
Evidence codes: IEA electronic annotation

Genes annotated directly: involved in, IEA (4):
- MYH9 (myosin heavy chain 9)
- PARVA (parvin alpha)
- PARVB (parvin beta)
- WIPF1 (WAS/WASL interacting protein family member 1)
